# autosomal recessive cutis laxa type 2D

Organism: Homo sapiens
Source: GenCC gene-disease validity submissions

Genes (1):
- ATP6V1A (ATPase H+ transporting V1 subunit A): limited (autosomal recessive, Ambry Genetics); limited (autosomal recessive, ClinGen) PMID:28065471 PMID:33320377; strong (autosomal recessive, Genomics England PanelApp); strong (autosomal recessive, Labcorp Genetics (formerly Invitae)) PMID:28065471 PMID:30109123; 2 more

Identifier: MONDO:0027451
